Organism: Homo sapiens
Source: Human Phenotype Ontology gene annotations

Genes with this phenotype in their diseases (6):
- CLCNKB (chloride voltage-gated channel Kb): Gitelman syndrome (ORPHA:358, very rare)
- CACNA1S (calcium voltage-gated channel subunit alpha1 S): Thyrotoxic periodic paralysis (ORPHA:79102, very frequent)
- SERPINA6 (serpin family A member 6): corticosteroid-binding globulin deficiency (OMIM:611489, 1/1)
- SLC12A3 (solute carrier family 12 member 3): Gitelman syndrome (ORPHA:358, very rare)
- KCNJ18 (potassium inwardly rectifying channel subfamily J member 18): Thyrotoxic periodic paralysis (ORPHA:79102, very frequent)
- GABRA3 (gamma-aminobutyric acid type A receptor subunit alpha3): Thyrotoxic periodic paralysis (ORPHA:79102, very frequent)

Phenotype: Decreased urinary potassium
A decreased concentration of potassium(1+) in the urine.
Identifier: HP:0012364
Synonyms: Decreased urinary K; Hypokaliuria; Hypokaluria; Low urine potassium levels
Parent terms: is a Abnormal urine potassium concentration
